# Familial Alzheimer Disease

Organism: Homo sapiens
Source: Harmonizome dataset DisGeNET Gene-Disease Associations
Set type: disease
Association: gene-disease associations curated from genetic association studies
Measurement: genetic association by data aggregation from genome-wide association and other genetic association studies

Genes (242):
NOTCH3, PRNP, SNCA, FCN2, TFAM, TNF, CHRNA7, SERPINB5, C9orf72, NEFL, IDE, MED1, PICALM, CALM1, EPHA1, ABCA7, IL1B, DLX4, ADI1, CRH, A2M, CTSD, UTRN, VEGFA, IDUA,
NOTCH1, MTHFR, PRRT2, CASP6, CSF2, BCL2, TFF1, NECTIN2, CHRNB2, FANCD2, OGDH, PPARG, PCDH11X, SOD1, APLP1, RPS27, CASS4, BACE1, SLC30A6, TRPM7, CDK5R1, HPRT1, NCSTN, SPPL2B, PYCARD,
SULT1E1, CREBBP, FGF2, TPP1, CRMP1, CTNNB1, INPP5D, TIE1, DENR, GAPDHS, GRIN2B, BDNF, PSEN1, DDR1, PTK2B, LGALS3, DOCK3, CD99, PIK3CD, UBE2I, LRP8, UBQLN1, CYP2D6, ITPR1, MAP1LC3B,
ACHE, CYP46A1, PIK3CG, IGF2, DHCR24, TMED10, TERT, IGF1, MS4A4A, APBB1, CTSB, VIM, MAOB, IL6, PSENEN, NFIA, IL12A, PRKCA, F2, CD2AP, ACE, ESR1, EIF2S1, NPY, SLC2A4,
DNLZ, PTGES3, AKT2, PGRMC1, PPBP, EHMT1, ITPR2, CD33, NFIX, EHMT2, NOS3, PLCG2, PTGS2, SDC3, MEOX2, MT-CO2, MAPK3, HLA-DRB5, KCNIP3, DLG4, CCND1, RNPS1, RPS21, ABI3, MMUT,
NFIC, PIK3CA, CR1, SORL1, CAT, GRIN2A, STIM1, APP, MAPT, G6PD, RAP1A, BRCA2, IGF1R, BRCA1, TOMM40, CTSG, ESCO1, CST3, NRXN3, SERPINA3, SOD2, MME, VSNL1, HSP90AA1, ENO2,
TSPAN6, FOS, LAMC2, LEP, WWOX, RELN, ITM2B, SUMO1, FLAD1, CAMK4, CREB1, IQCK, MPO, KNG1, ACTB, PLAU, HMOX1, NGF, TTK, PTS, APOC1, RAB9A, ADAM10, TERF2IP, ANXA1,
CNR2, INSR, GCHFR, NCAM1, PSEN2, SLC30A4, DDIT3, PEBP1, ERBB4, GSK3B, NRGN, TREM2, MEF2A, HFE, AKT1, APOE, ITPR3, PPARA, TPT1, MPEG1, PYY, AMFR, ACKR1, CDCA5, GFAP,
IGF2R, ENO1, MTHFD1, TF, RRAS, RABGEF1, MNAT1, TTC3, C5AR1, DAPK2, ARC, BCHE, RAB7A, SUCLA2, ALG3, MAP3K8, DPYSL2, EIF2AK3, SYNJ1, PYCR1, NFIB, DNM1L, STS, IL1A, BIN1,
ADAMTS1, PKD1, TP53, INS, LOC105375355, CLU, CASP3, CCL2, TGFB1, PIK3CB, TG, PRKCB, BAX, MAPK8, SPRR2A, ATP5F1A, TPI1

Link: https://www.disgenet.org/browser/0/1/0/C4303482
